male infertility due to globozoospermia
Homo sapiens, GenCC gene-disease validity submissions

Identifier: MONDO:0015746

Genes (8):
- ZPBP (zona pellucida binding protein): supportive (autosomal recessive, Orphanet) PMID:31985809
- SPATA16 (spermatogenesis associated 16): supportive (autosomal recessive, Orphanet) PMID:17847006 PMID:22571172
- SEPTIN4 (septin 4): supportive (autosomal recessive, Orphanet) PMID:36135717
- GGN (gametogenetin): supportive (autosomal recessive, Orphanet) PMID:31985809
- CATSPERT (catsper channel auxiliary subunit tau): supportive (autosomal recessive, Orphanet) PMID:31985809
- PICK1 (protein interacting with PRKCA 1): supportive (autosomal recessive, Orphanet) PMID:20562896 PMID:22571172
- DPY19L2 (dpy-19 like 2): supportive (autosomal recessive, Orphanet) PMID:21397063 PMID:22571172; definitive (autosomal recessive, ClinGen) PMID:21397063 PMID:21397064
- PPP2R3C (protein phosphatase 2 regulatory subunit B''gamma): supportive (autosomal recessive, Orphanet) PMID:30893644
